Organism: Homo sapiens
Source: CellMarker 2.0
Tissue: Esophagus
Condition: normal

Marker genes (1):
- CSF1R (colony stimulating factor 1 receptor): experiment (PMID 34389613)

Cell type: Myeloid cell, Esophagus
Cell Ontology: CL:0000763
Papers: Clonally expanded, GPR15-expressing pathogenic effector T H 6 cell are associated with eosinophilic esophagitis. Science immunology 2021 (PMID 34389613)
